Organism: Mus musculus
Source: miEAA, GO Annotations indirect mature

microRNAs (21):
- mmu-miR-141-3p
- mmu-miR-15a-5p
- mmu-miR-181a-5p
- mmu-miR-190a-5p
- mmu-miR-199a-3p
- mmu-miR-199b-3p
- mmu-miR-200a-3p
- mmu-miR-26a-5p
- mmu-miR-297a-5p
- mmu-miR-3074-5p
- mmu-miR-30e-5p
- mmu-miR-340-5p
- mmu-miR-3572-3p
- mmu-miR-362-5p
- mmu-miR-370-3p
- mmu-miR-425-5p
- mmu-miR-5101
- mmu-miR-706
- mmu-miR-741-3p
- mmu-miR-758-3p
- mmu-miR-7b-5p

microRNA set: axon ensheathment (GO:0008366)
